Set: persistently
Species: Homo sapiens
Database: Harmonizome dataset GeneRIF Biological Term Annotations
Set type: biological term
Association: gene-biological term associations from literature-supported statements describing functions of genes
Measurement: association by literature curation

Genes (48):
HCN1 HNRNPK PROS1 KRT6A ICAM2 STAT3 CFLAR IFNA1 ARHGEF16 NFKB1 IKBKG BCL2 NPPB HNRNPA1 JAK2 GHRL LOC100128356 VEGFA MBL2 VCAM1 TNNI3 TIMP1 PTBP1 WASF3 KIR3DS1
IL1B HNRNPU GPT MMP9 FLI1 CD58 PRKCQ NGF HNRNPR CYP2C19 APP F7 AKT1 SYNCRIP FABP3 VWF KRT5 MTHFR PCSK9 EGFR C3 CD40LG APOE
